Disease: osteoporosis
Species: Homo sapiens
Database: Rat Genome Database disease ontology annotations
Description: A bone resorption disease characterized by decreased density of normally mineralized bone which results in the thinning of bone tissue and decreased mechanical strength.
Identifier: DOID:11476
Synonyms: age-related bone loss; age-related bone losses; age-related osteoporoses; age related osteoporosis; involutional osteoporosis; Osteoporoses
Parent terms: is a bone resorption disease; is a Metabolic Bone Diseases; is a Diseases of the Aged
Child terms with annotated genes: glucocorticoid-induced osteoporosis (1); hypophosphatemic nephrolithiasis/osteoporosis (3); Winchester syndrome (1); idiopathic juvenile osteoporosis (2); Osteoporosis, Childhood- or Juvenile-Onset, with Developmental Delay (1); Postmenopausal Osteoporosis (27); Singleton Merten Syndrome (2)
Evidence codes: EXP inferred from experiment; IAGP association of genotype and phenotype; IDA direct assay; IEP expression pattern; IGI genetic interaction; IMP mutant phenotype; ISO sequence orthology; ISS sequence or structural similarity

Genes annotated directly (136):
- ABL1 (ABL proto-oncogene 1, non-receptor tyrosine kinase): ISO PMID:10700189
- ACE (angiotensin I converting enzyme): ISO PMID:19590507
- ACTG1 (actin gamma 1): EXP from CTD PMID:18924182
- ADCY5 (adenylate cyclase 5): EXP from CTD PMID:18029912
- AGER (advanced glycosylation end-product specific receptor): ISO PMID:21542009; ISO PMID:22036861
- ALPL (alkaline phosphatase, biomineralization associated): IAGP from ClinVar PMID:10679946; IAGP from ClinVar PMID:15135428; IAGP from ClinVar PMID:25741868
- ANTXR2 (ANTXR cell adhesion molecule 2): EXP from CTD PMID:12973667
- ANXA2 (annexin A2): EXP from CTD PMID:18924182
- AR (androgen receptor): treatment, ISO PMID:14600402; ISO PMID:18847323
- ARVCF (ARVCF delta catenin family member): IAGP from ClinVar PMID:25741868
- ASXL3 (ASXL transcriptional regulator 3): IAGP from ClinVar PMID:25741868
- ATIC (5-aminoimidazole-4-carboxamide ribonucleotide formyltransferase/IMP cyclohydrolase): EXP from CTD PMID:18924182
- ATM (ATM serine/threonine kinase): ISO PMID:16644862
- ATP1A3 (ATPase Na+/K+ transporting subunit alpha 3): IAGP from ClinVar PMID:25741868
- ATP4B (ATPase H+/K+ transporting subunit beta): treatment, ISO PMID:26869358
- BAX (BCL2 associated X, apoptosis regulator): treatment, ISO PMID:22648569
- BCL2 (BCL2 apoptosis regulator): treatment, ISO PMID:22648569
- BGLAP (bone gamma-carboxyglutamate protein): IEP PMID:15108065; ISO PMID:21550389 | susceptibility, IAGP PMID:23137636 | treatment, ISO PMID:29698972
- BMP2 (bone morphogenetic protein 2): IAGP PMID:17002564 | treatment, ISO PMID:29698972
- BMP4 (bone morphogenetic protein 4): EXP from CTD PMID:36453845
- CA2 (carbonic anhydrase 2): EXP from CTD PMID:18924182
- CALCR (calcitonin receptor): EXP from CTD; IAGP from ClinVar PMID:25741868 | susceptibility, IAGP from OMIM; IAGP PMID:23137636
- CAP1 (cyclase associated actin cytoskeleton regulatory protein 1): EXP from CTD PMID:18924182
- CCT2 (chaperonin containing TCP1 subunit 2): EXP from CTD PMID:18924182
- CFTR (CF transmembrane conductance regulator): IAGP from ClinVar PMID:11168024; IGI PMID:28756021
- CLEC11A (C-type lectin domain containing 11A): EXP from CTD PMID:27976999
- COL1A1 (collagen type I alpha 1 chain): EXP from CTD; IAGP from OMIM; IAGP from ClinVar PMID:10739762; 18 more | susceptibility, IAGP PMID:23137636
- COL1A2 (collagen type I alpha 2 chain): EXP from CTD; IAGP from ClinVar; IAGP from OMIM; 10 more
- CTNNB1 (catenin beta 1): IAGP from ClinVar PMID:25741868
- CTSK (cathepsin K): ISO PMID:10469835
- CXCR4 (C-X-C motif chemokine receptor 4): IDA PMID:29882473
- CYP17A1 (cytochrome P450 family 17 subfamily A member 1): IAGP PMID:17002564
- CYP19A1 (cytochrome P450 family 19 subfamily A member 1): EXP from CTD PMID:20723554; IAGP PMID:17002564
- CYP24A1 (cytochrome P450 family 24 subfamily A member 1): EXP from CTD PMID:22337913
- DAAM2 (dishevelled associated activator of morphogenesis 2): EXP from CTD PMID:30598549
- DSPP (dentin sialophosphoprotein): ISO PMID:23974864
- ENO1 (enolase 1): EXP from CTD PMID:18924182
- ERCC1 (ERCC excision repair 1, endonuclease non-catalytic subunit): ISO PMID:23281008
- ESR1 (estrogen receptor 1): IAGP PMID:16530497; IAGP PMID:17896124; IAGP PMID:17953702; 4 more | treatment, ISO PMID:16955786
- ESR2 (estrogen receptor 2): IAGP PMID:16530497; ISO PMID:21421090 | susceptibility, IAGP PMID:16777502; IAGP PMID:22948905 | treatment, ISO PMID:16955786
- ESRRA (estrogen related receptor alpha): ISO PMID:19936213
- FBN1 (fibrillin 1): IAGP from ClinVar PMID:10464652; IAGP from ClinVar PMID:17576681
- FGA (fibrinogen alpha chain): EXP from CTD PMID:18924182
- FGB (fibrinogen beta chain): EXP from CTD PMID:18924182
- FOXG1 (forkhead box G1): IAGP from ClinVar PMID:19564653
- GAPDH (glyceraldehyde-3-phosphate dehydrogenase): EXP from CTD PMID:18924182
- GC (GC vitamin D binding protein): IAGP PMID:17002564
- GH1 (growth hormone 1): ISO PMID:1466160
- GHR (growth hormone receptor): ISO PMID:19424739 | treatment, ISO PMID:17647196
- GOLM1 (golgi membrane protein 1): IEP PMID:30396165 | treatment, ISO PMID:30396165
- GORAB (golgin, RAB6 interacting): EXP from CTD PMID:18997784
- GPC6 (glypican 6): EXP from CTD PMID:28869591
- GPD2 (glycerol-3-phosphate dehydrogenase 2): EXP from CTD PMID:18924182
- GPX1 (glutathione peroxidase 1): EXP from CTD PMID:18924182
- GSN (gelsolin): EXP from CTD PMID:18924182
- GSR (glutathione-disulfide reductase): IEP PMID:19464221
- GSTP1 (glutathione S-transferase pi 1): IAGP PMID:24593045
- HFE (homeostatic iron regulator): ISO PMID:26829642
- IDH2 (isocitrate dehydrogenase (NADP(+)) 2): EXP from CTD PMID:18924182
- IGF1 (insulin like growth factor 1): ISO PMID:10499542; ISO PMID:1466160; ISO PMID:19424739 | treatment, ISO PMID:17647196
- IGF1R (insulin like growth factor 1 receptor): IDA PMID:18079194
- IGF2 (insulin like growth factor 2): treatment, ISO PMID:12162999
- IGFBP3 (insulin like growth factor binding protein 3): IEP PMID:9284698
- IL1A (interleukin 1 alpha): IDA PMID:10555884
- IL1B (interleukin 1 beta): ISO PMID:22997530
- IL1RN (interleukin 1 receptor antagonist): treatment, IDA PMID:8182127
- IL32 (interleukin 32): ameliorates, IMP PMID:28079119
- IL6 (interleukin 6): EXP from CTD PMID:15995586
- IL6R (interleukin 6 receptor): EXP from CTD PMID:15995586
- IRS1 (insulin receptor substrate 1): ISO PMID:22820932
- IRS2 (insulin receptor substrate 2): ISO PMID:22820932
- KIF22 (kinesin family member 22): IAGP from ClinVar PMID:22152677
- KL (klotho): EXP from CTD PMID:9363890; ISO PMID:9363890
- LEP (leptin): IEP PMID:21376149; ISO PMID:24250662 | treatment, IDA PMID:11459801; ISO PMID:12609558
- LEPR (leptin receptor): susceptibility, IAGP PMID:23460508
- LIG4 (DNA ligase 4): IAGP from ClinVar PMID:11779494
- LRP5 (LDL receptor related protein 5): EXP from CTD; IAGP from ClinVar PMID:11719191; IAGP from ClinVar PMID:16252235; 6 more | treatment, ISO PMID:21977807; ISO PMID:22704852
- LTF (lactotransferrin): EXP from CTD PMID:16648989
- MAPK14 (mitogen-activated protein kinase 14): treatment, ISO PMID:18442314
- MCM8 (minichromosome maintenance 8 homologous recombination repair factor): IAGP from ClinVar PMID:31042289
- MCM9 (minichromosome maintenance 9 homologous recombination repair factor): IAGP from ClinVar PMID:31042289
- METTL3 (methyltransferase 3, N6-adenosine-methyltransferase complex catalytic subunit): EXP from CTD PMID:40716628
- MGLL (monoglyceride lipase): EXP from CTD PMID:18924182
- MICA (MHC class I polypeptide-related sequence A): ISO PMID:39674021
- MIR152 (microRNA 152): ISO PMID:31492082
- MMP9 (matrix metallopeptidase 9): IEP PMID:19411568
- MYC (MYC proto-oncogene, bHLH transcription factor): ISO PMID:22704852
- MYO1E (myosin IE): IAGP from ClinVar PMID:28492532
- NOG (noggin): ISO PMID:12975477
- NRIP1 (nuclear receptor interacting protein 1): IAGP PMID:16530497
- OFD1 (OFD1 centriole and centriolar satellite protein): IAGP from ClinVar PMID:28289185
- OXCT1 (3-oxoacid CoA-transferase 1): EXP from CTD PMID:18924182
- P4HB (prolyl 4-hydroxylase subunit beta): EXP from CTD PMID:18924182
- PARK7 (Parkinsonism associated deglycase): EXP from CTD PMID:18924182
- PCNA (proliferating cell nuclear antigen): ISO PMID:22550338
- PDLIM4 (PDZ and LIM domain 4): EXP from CTD; IAGP from ClinVar | susceptibility, IAGP from OMIM
- PGLS (6-phosphogluconolactonase): EXP from CTD PMID:18924182
- PKD1 (polycystin 1, transient receptor potential channel interacting): IAGP from ClinVar PMID:25741868
- PKM (pyruvate kinase M1/2): EXP from CTD PMID:18924182
- PLEK (pleckstrin): EXP from CTD PMID:18924182
- PLS3 (plastin 3): IAGP from ClinVar PMID:24088043; ISS from MouseDO
- PNP (purine nucleoside phosphorylase): EXP from CTD PMID:18924182
- POMC (proopiomelanocortin): EXP from CTD PMID:19153526
- PRDX3 (peroxiredoxin 3): EXP from CTD PMID:18924182
- PSMA2 (proteasome 20S subunit alpha 2): EXP from CTD PMID:18924182
- PSMA5 (proteasome 20S subunit alpha 5): EXP from CTD PMID:18924182
- PTGER4 (prostaglandin E receptor 4): treatment, ISO PMID:16442794
- PTH (parathyroid hormone): EXP from CTD PMID:15710971; ISO PMID:22312238 | treatment, ISO PMID:23161222
- RAB7B (RAB7B, member RAS oncogene family): EXP from CTD PMID:18924182
- REN (renin): EXP from CTD PMID:18847324
- RSU1 (Ras suppressor protein 1): EXP from CTD PMID:18924182
- RUNX2 (RUNX family transcription factor 2): treatment, ISO PMID:29698972
- RYR1 (ryanodine receptor 1): IAGP from ClinVar PMID:25741868
- SATB2 (SATB homeobox 2): IAGP from ClinVar PMID:25356970
- SCN9A (sodium voltage-gated channel alpha subunit 9): IAGP from ClinVar PMID:19763161
- SIRT1 (sirtuin 1): treatment, ISO PMID:22555620; ISO PMID:25377437
- SLC6A14 (solute carrier family 6 member 14): IGI PMID:28756021
- SOD2 (superoxide dismutase 2): EXP from CTD PMID:18924182 | susceptibility, IAGP PMID:26336112
- SPOP (speckle type BTB/POZ protein): IAGP from ClinVar PMID:25741868
- SRC (SRC proto-oncogene, non-receptor tyrosine kinase): IAGP from ClinVar PMID:25741868
- TGFB1 (transforming growth factor beta 1): EXP from CTD PMID:12706579 | treatment, ISO PMID:17647196
- TLN1 (talin 1): EXP from CTD PMID:18924182
- TNFRSF11A (TNF receptor superfamily member 11a): IAGP PMID:17002564
- TNFRSF11B (TNF receptor superfamily member 11b): EXP from CTD PMID:17667143; ISS from MouseDO | treatment, ISO PMID:29698972
- TNFRSF1B (TNF receptor superfamily member 1B): IAGP PMID:17002564
- TNFSF11 (TNF superfamily member 11): EXP from CTD PMID:17882678; IAGP PMID:17002564; ISS from MouseDO
- TPI1 (triosephosphate isomerase 1): EXP from CTD PMID:18924182
- TPM4 (tropomyosin 4): EXP from CTD PMID:18924182
- TUBA1B (tubulin alpha 1b): EXP from CTD PMID:18924182
- TUBA1C (tubulin alpha 1c): EXP from CTD PMID:18924182
- U2AF1 (U2 small nuclear RNA auxiliary factor 1): EXP from CTD PMID:18924182
- VCL (vinculin): EXP from CTD PMID:18924182
- VDR (vitamin D receptor): IAGP from ClinVar PMID:25741868; ISS from MouseDO
- WDR1 (WD repeat domain 1): EXP from CTD PMID:18924182
- WNT1 (Wnt family member 1): EXP from CTD; IAGP from ClinVar; IAGP from ClinVar PMID:23499309; 1 more
- ZDHHC13 (zDHHC palmitoyltransferase 13): EXP from CTD PMID:20548961

Genes annotated directly: IAGP from ClinVar (7):
SERPINF1, MIR2861, KIF5B, SLC34A3, SORBS1, SCN2A, CHD5

Genes annotated directly: ISS from MouseDO (6):
CIITA, IFNGR1, IRAK3, LY6S, ID4, TERC

Shown not to apply (3):
- ESR1 : no association, IAGP PMID:17953702
- SOD2 : no association, IAGP PMID:26336112
- VDR : no association, IAGP PMID:16713399

Further genes annotated to more specific terms (18):
- ACP5 (acid phosphatase 5, tartrate resistant)
- BMP15 (bone morphogenetic protein 15)
- CAT (catalase)
- COPB2 (coat protein complex I subunit beta 2)
- FDPS (farnesyl diphosphate synthase)
- FGF23 (fibroblast growth factor 23)
- HIF1A (hypoxia inducible factor 1 subunit alpha)
- IFIH1 (interferon induced with helicase C domain 1)
- IL7 (interleukin 7)
- MMP14 (matrix metallopeptidase 14)
- MTNR1A (melatonin receptor 1A)
- NFATC1 (nuclear factor of activated T cells 1)
- NHERF1 (NHERF family PDZ scaffold protein 1)
- PTK2B (protein tyrosine kinase 2 beta)
- RIGI (RNA sensor RIG-I)
- SLC34A1 (solute carrier family 34 member 1)
- SLC5A2 (solute carrier family 5 member 2)
- TNF (tumor necrosis factor)
